spliceosomal complex
Candida dubliniensis CD36, Gene Ontology annotations

Any of a series of ribonucleoprotein complexes that contain snRNA(s) and small nuclear ribonucleoproteins (snRNPs), and are formed sequentially during the spliceosomal splicing of one or more substrate RNAs, and which also contain the RNA substrate(s) from the initial target RNAs of splicing, the splicing intermediate RNA(s), to the final RNA products. During cis-splicing, the initial target RNA is a single, contiguous RNA transcript, whether mRNA, snoRNA, etc., and the released products are a spliced RNA and an excised intron, generally as a lariat structure. During trans-splicing, there are two initial substrate RNAs, the spliced leader RNA and a pre-mRNA.

Identifier: GO:0005681
Synonyms: spliceosome complex
Parent terms: is a nuclear protein-containing complex; is a ribonucleoprotein complex
Child terms with annotated genes: U2-type spliceosomal complex (6); prespliceosome (2); catalytic step 2 spliceosome (1); post-mRNA release spliceosomal complex (16)
Aspect: cellular component
Evidence codes: IEA electronic annotation

Genes annotated directly: part of, IEA (18):
- BUD31 (U2 snRNP complex subunit)
- CD36_10580 (uncharacterized protein)
- CD36_11810 (U2-type spliceosomal complex subunit)
- CD36_15180 (mRNA splicing protein)
- CD36_17280 (U4/U6-U5 snRNP complex subunit)
- CD36_18520 (mRNA splicing protein)
- CD36_24560 (uncharacterized protein)
- CD36_33130 (mRNA splicing protein)
- CD36_44570 (U2-type spliceosomal complex subunit)
- CD36_51780 (SF3a splicing factor complex subunit)
- CD36_52900 (mRNA splicing protein)
- CD36_60460 (mRNA splicing protein)
- CD36_80120 (mRNA splicing protein)
- CD36_87390 (E3 ubiquitin-protein ligase)
- PRP45 (mRNA splicing protein)
- PRP8 (U4/U6-U5 snRNP complex subunit)
- SMD2 (mRNA splicing protein)
- SMD3 (mRNA splicing protein)

Further genes annotated to more specific terms (10):
- SSA2 (Hsp70 family chaperone)
- CD36_02700 (mRNA splicing protein)
- CD36_17600 (uncharacterized protein)
- CD36_64430 (U2 snRNP complex subunit)
- TRY2 (Try2p)
- CD36_11930 (uncharacterized protein)
- CD36_01950 (uncharacterized protein)
- CD36_03170 (polyadenylate-binding protein)
- HSP60 (chaperone ATPase)
- CD36_81480 (DEAH-box ATP-dependent RNA helicase)
